Set: postsynaptic density
Species: Homo sapiens
Database: Harmonizome dataset COMPARTMENTS Text-mining Protein Localization Evidence Scores
Description: The postsynaptic density is a region that lies adjacent to the cytoplasmic face of the postsynaptic membrane at excitatory synapse. It forms a disc that consists of a range of proteins with different functions, some of which contact the cytoplasmic domains of ion channels in the postsynaptic membrane. The proteins making up the disc include receptors, and structural proteins linked to the actin cytoskeleton. They also include signalling machinery, such as protein kinases and phosphatases. The postsynaptic density may be part of a neuron or a muscle cell or a glial cell. (Gene Ontology, GO_0014069)
Set type: cellular component
Association: protein-cellular component associations from automated text-mining of biomedical literature
Measurement: association by text-mining

Genes (327):
GRIN2B, SHANK3, GRIN2A, GRIA1, HOMER1, DLG3, DLG1, PSD, TJP1, SHANK1, SHANK2, GUK1, DLG4, DLGAP1, CAMK2G, LRRC7, BDNF, GPHN, CALM3, CALM2, CALM1, SYP, GRIP1, PICK1, GRM5,
GRIA2, DLGAP2, HOMER2, GRIN2C, MAGI2, PPP1R9B, NLGN1, GRIA4, GRM1, PISD, SRC, CABP1, GRIA3, CRIPT, BAIAP2, RBM10, RAP1GAP, CAMK2A, DBN1, ARC, SYN1, BSN, FYN, CNKSR2, MARCHF7,
NLGN2, CTNND2, ANKS1B, IQSEC2, CASK, MPDZ, GRIK1, NHERF1, SLC16A7, GRIN2D, SDCBP2, NETO1, KCNA4, SLC17A7, BEGAIN, LRFN5, DLGAP3, SHARPIN, DNM3, PRR7, PDZK1, PDLIM5, RGS7BP, MAP2, ERBB4,
LRPAP1, CAMK2N2, CREB1, PVALB, CHRNA4, RAPGEF2, ACTN2, HOMER3, MAP1A, RELN, KCNJ9, CTTN, BAIAP2L1, APBA1, FMR1, LIN7A, SLC17A6, CALB1, TANC2, PLEKHA1, PAK3, ISL1, ANK1, CTBP2, ARHGEF9,
NEXN, DISC1, GDA, INA, TARP, PLEKHA2, SCRIB, CDK5, RNASE13, SYNGAP1, SDCBP, LRRTM1, GJD2, IL1RAPL1, NDUFB11, KCNN2, ZDHHC8, PRICKLE2, PTCHD1, RAP1GAP2, PLPP6, EPHB2, GAD2, LRRC4, PPP1R1B,
FBXO33, LZTS2, ADGRL3, GAP43, SEZ6, EIF4G2, ARF6, ZDHHC2, PLEK, RAC3, ADGRL2, RAC1, NCR3, DMD, EPHB3, PTPN13, ABI2, PIP4K2B, GOPC, NETO2, SNTA1, BTBD3, CBLN1, GRIK2, KALRN,
NRXN1, TH, ZMYND19, LRFN4, GNB5, GRM3, APPL2, PSD2, NHERF4, VEZT, AKT1, NLGN3, AKAP5, NSF, PTPN11, MECP2, OPN1MW, ERC1, SERF1A, SERF1B, APLP1, ARHGAP32, TAX1BP3, NHERF2, ASIC3,
MPP3, IQSEC3, PPP1R9A, MAPK8IP2, TBKBP1, KLHL17, OPN1LW, DLGAP4, KARS1, TRIM11, MORN4, GRID2, GABRB2, INPP4A, SHISA9, GRM2, EZR, CELSR3, LRFN1, PTPRD, SYNPO, IL16, EPHA4, NRG1, RAPGEF6,
GRIN3A, CYP4F22, DNM2, CADM1, PTPN12, LRFN3, PREX2, NGF, PPM1F, ADAM22, GAD1, PTK2B, LRFN2, NTRK2, DTNB, NRCAM, KIF26B, SLC32A1, SEMA4F, CDH2, PTPRZ1, SEMA3A, DRD2, CACNG2, CDC42,
SRCIN1, PBK, CCDC88C, PALS1, ARHGEF4, DAGLA, MYO5A, SORCS3, SLC16A4, MAPK1IP1L, CRMP1, STRN, CNIH2, HTRA2, TRIM3, ITPR3, ADGRL1, SLC16A3, NTNG1, PHC3, PLEKHG5, CALB2, LGI1, GRIP2, RAB11FIP2,
EPB41, ITPR1, RGS9, NIPSNAP1, TANC1, SEMA4B, SEMA4C, NLGN4X, DGKB, SAMD4A, PCDH9, NOS1, DTNBP1, DRP2, PDLIM2, PTPA, PATJ, KIF1B, CPLX2, PLCB3, RIMS3, APC, GRID2IP, MMP24, CNP,
PLK2, PPP1R12C, GSK3B, KCNJ4, NGFR, EPB41L1, CPEB1, FXYD6, PKD1P6, MYH15, HTR7, UBE3A, CYLD, NOSIP, KCNJ14, CPLX1, VASP, SYT1, SPOCK1, KCNJ2, MAPT, AMPH, LRRC4C, VANGL2, HTT,
KCNA2, PRKAR2B, DYNLL2, UTRN, TLL1, PAK6, INSR, SNAP25, RTN4, TMBIM4, AFDN, CNR1, APP, AGRN, KCNAB2, PDLIM4, GIPC1, GABRA1, NDFIP1, MTOR, SLC1A2, DNAAF10, NTNG2, TIAM2, NTF4,
PPM1E, NRP1
